Organism: Homo sapiens
Source: Enrichr library PheWeb 2019
Set type: genes mapped to variants associated with a trait
Resource: http://pheweb.sph.umich.edu/

Genes (25):
- ANTXR1 (ANTXR cell adhesion molecule 1)
- ELAVL2 (ELAV like RNA binding protein 2)
- HS3ST3B1 (heparan sulfate-glucosamine 3-sulfotransferase 3B1)
- CD48 (CD48 molecule)
- MYRF (myelin regulatory factor)
- HIVEP3 (HIVEP zinc finger 3)
- BMAL1 (basic helix-loop-helix ARNT like 1)
- KLHL32 (kelch like family member 32)
- SEH1L (SEH1 like nucleoporin)
- VPS53 (VPS53 subunit of GARP complex)
- SMAD6 (SMAD family member 6)
- FHOD3 (formin homology 2 domain containing 3)
- ETS1 (ETS proto-oncogene 1, transcription factor)
- CAAP1 (caspase activity and apoptosis inhibitor 1)
- WDR1 (WD repeat domain 1)
- LONRF1 (LON peptidase N-terminal domain and ring finger 1)
- TMEM163 (transmembrane protein 163)
- INSR (insulin receptor)
- PREP (prolyl endopeptidase)
- CACNB4 (calcium voltage-gated channel auxiliary subunit beta 4)
- NAV2 (neuron navigator 2)
- CEP192 (centrosomal protein 192)
- SPATA32 (spermatogenesis associated 32)
- CTAGE1 (cutaneous T cell lymphoma-associated antigen 1)
- ARHGAP27 (Rho GTPase activating protein 27)

Gene list: Symptoms involving female genital tract
